RP11-159F24.6
Homo sapiens, miEAA, NPInter mature

microRNAs (3):
hsa-miR-106a-3p, hsa-miR-202-3p, hsa-miR-532-3p
